Organism: Homo sapiens
Source: ChEA3 tissue library, colon
Content: genes co-expressed with the factor in samples of this tissue

Co-expressed genes (300):
NOX5, LYRM4, ZNF620, ZNF713, AC110926.4, C12orf60, GVQW1, LCTL, CYP3A43, CCDC27, IMPG2, GPALPP1, RAD51D, UQCRHL, NPFFR1, TRIM73, KCNA7, ADGRD2, CIMIP5, KAT7, SLC29A4, GPR83, NME7, GOLGA6L22, RILPL1,
ETFBKMT, ZNF738, FAM153CP, KCNJ14, CEACAM22P, FBXO48, SVOP, KIN, KCNG4, NPHP1, MED28, ZNF557, CEP89, PSPN, SLC4A5, ZNF419, CACNG8, PLEKHD1, VWA5B1, PCDHGA8, DNAJC18, LIN28A, ZNF8, ZNF716, ANKRD45,
TYW5, PKD1L2, C2orf81, MLANA, CHAF1B, CYP1A2, MYCBPAP, RPGRIP1L, ABRAXAS1, METTL22, USP49, TMEM68, ST8SIA5, TMEM78, SLC36A2, CFAP74, MCF2L2, RPAIN, RP11-231P20.2, XRCC2, ZNF674, SCD5, TSPAN10, RNFT2, RP11-586D19.1,
PGBD4, CYB5R5, RHD, ARSG, SLC36A3, SAG, GOLGA8R, PDCD6IPP2, GPR12, PHAF1, ZNF667, AP003068.18, SLC19A4P, ZNF670-ZNF695, DRC8, KIF6, RP11-820K3.3, CCNB3P1, ZNF766, LRRC49, SFXN2, FAM227A, SPATA31A7, TRAPPC2, OLA1P3,
RP11-74M13.4, WDR31, HNRNPA1P54, ZNF99, TRUB2, SLC26A8, METTL8, TERB1, MORN3, CTC-281F24.3, CTD-2206N4.4, AP006285.1, AP006285.2, STRC, CTC-543D15.1, CNDP1, ZNF554, MTHFD2P1, RPLP0P2, ZNF527, ACTR3B, DDX19A, YWHAQP5, RP5-859M6.1, RP11-44F14.1,
RBM22P2, PDZD7, DFFA, MOBP, CTCFL, CCDC157, HDIP1, P2RX5-TAX1BP3, CFAP92, ZNF225, TYRO3, FAM161A, PSMD10P2, AL023806.1, SRARP, RBM28, CTD-2311M21.2, RD3, SSTR2, CA6, GSTO2, RP1-34L19.1, PRDM7, PRND, METTL6,
ZNF765, NANOG, CSPG4P12, CCDC30, GADL1, ZNF169, ZBTB8B, WHAMMP2, SCN3B, PINLYP, TRIM72, NRDE2, BEND2, TRIM45, MTO1, DNAL1, TTL, CFAP418, ZNF843, ACBD7, RNF222, ZNF431, ATP6V0A2, DMC1, BP-21201H5.1,
ZNHIT3, ICA1L, OR7D2, AS3MT, PABPC1P11, SEC22A, HNRNPA1P40, PNPLA1, WDR73, RCN2, KLRD1, ZNF788P, ZNF445, LYRM7, RP11-1016B18.1, ZNF114, ZFP14, CCL16, CRX, FAM228B, SEPTIN14, C2orf92, GRM6, LCLAT1, AACS,
CPT1C, ZNF382, ZYG11A, CFAP221, SLC27A1, ATP8B3, RPS6KL1, CA5B, PRDM14, ZNF726, TCF23, ZNF37BP, PSMD9, TMEM192, KIR3DX1, CREG2, SLC35E3, TCTN2, MAS1, GALR1, RP11-307A17.2, ZBTB8A, RHBG, EFCAB12, SLC4A8,
WTIP, DNAAF1, ZNF714, LRRC36, LA16C-431H6.6, SKA1, FLG2, STKLD1, ZNF385C, ZNF26, SPC24, PDILT, CYP17A1, ZNF562, STK3, DRAXIN, HYPK, DENND2C, DBT, LINC02210, ZFP42, SLC7A14, CA14, GLB1L3, SCLY,
LETM2, HCAR1, TNFRSF9, RAD9B, UNC13C, C3orf62, DAND5, ACOXL, BCO2, AC074141.3, A2ML1, STK33, LCA5L, CTD-2554C21.2, MDH1B, BSND, RP11-111M22.2, CCDC150, KCNB1, RP5-1000K24.2, TTC7B, CACNA1A, CHRNB4, ZNF621, LRRC37A9P,
C5AR2, SLC13A4, KIAA2012, LPO, POLN, AL354828.1, CFAP107, RP11-570L14.1, PLA2G4D, FRRS1L, INTU, TBC1D7, SCRG1, SYT5, LDHAL6CP, GOLGA8IP, PRR27, AMN1, TMC2, CICP27, RIPPLY3, RP5-961K14.2, SLC2A11, RTL10, SNTG1

Transcription factor: ZSCAN2 (zinc finger and SCAN domain containing 2)
